spermatogonial cell division (GO:0007284)
Drosophila melanogaster, FlyEnrichr library GO Biological Process GeneRIF Predicted zscore

Set type: genes predicted for the term from their co-expression with genes already linked to it

Genes (56):
Acf ana1 asp Bap170 bin3 Blm bru1 Bub1 Capr Cdc7 Cenp-C Chd1 clu cup CycA CycE dco del dom dup dx E(bx) eIF4E1 elg1 Gem3
Girdin gwl H hop JIL-1 Klp10A MAN1 msk msl-1 mu2 mud mus101 Naa15-16 Nup153 Nup358 Pcl Ranbp21 Rbf rig rin Rtf1 Set8 slmb slpr Smurf
spd-2 srl Topors Usp7 woc yem
